Organism: Homo sapiens
Source: MSigDB 2026.2.Hs, GO biological process

Members (39):
PRKACA, PNPLA4, FABP5, FABP4, LPL, PNPLA5, PAK4, APOC1, GPLD1, PNLIPRP2, PNLIP, FABP9, ABHD5, PNPLA1, FABP3, DAGLB, GPIHBP1, FABP12, PLB1, LIPE, MGLL, APOC2, FABP7, PLIN5, FABP2,
PNPLA3, SORL1, APOA4, PNLIPRP3, LIPG, FABP1, APOC3, PNLIPRP1, FABP6, LIPC, PNPLA2, APOA5, PLIN1, CPS1

Gene set: GOBP_TRIGLYCERIDE_CATABOLIC_PROCESS
triglyceride catabolic process
Exact source: GO:0019433
